Organism: Mus musculus
Source: DoRothEA, low-confidence levels D and E
Confidence scale: A (highest, curated) to E (lowest, predicted from motifs or co-expression)

Confidence E, positive mode of regulation (529):
Or51f1e, Piwil2, Tmem51, Slco1a6, Xrn2, Acot7, Dleu7, Tas2r129, Rpl11, Serpinb6d, Rnf31, Mrps25, Acox3, Itfg2, Pla2g2a, Ndufa9, Wnt6, Elac2, Pld2, Aldh4a1, Tle5, Sstr5, Sstr1, Tub, Hacl1,
Plcb1, Htr1b, Nyap1, Rgs6, Raf1, Tbc1d5, Rftn1, Slc16a11, Rfx3, Errfi1, Naaladl1, Exoc3l4, Plcd1, Hao1, Tcf3, Foxd1, Prkcq, Lrrc75a, Trim34a, Casp1, Glyr1, Ptch1, Gpr35, Edn1, Fam20c,
Ntf3, Alox15, Sox13, Tinagl1, Prr5l, Tshz3, Pdgfrb, Taf1b, Otulin, Galm, Pdxdc1, Nr1d2, Syngap1, Kank2, Mrpl36, Lgr6, Mipep, Nudt18, Ano2, Ncor1, Irag1, Zfp213, Pias3, Asgr2, Bmal1,
Tnpo2, Elfn2, Hic2, Dok4, Ldb2, Loxl3, Or52j3, Med15, Or5p57, Noc2l, Slco1a5, Eif3b, Eps15l1, Tas2r117, Frmd4a, Hkdc1, Hs3st3a1, Atf7ip2, Glis3, Tas2r123, Cd320, Ldha, Satb2, Six1, Get4,
Camk1, Kank1, Ift88, Sp8, Tas2r110, Enpp6, Fhl5, Adra1b, Plcb3, Rflna, Prdm16, Ap5z1, Allc, Mcm8, Mill1, Nacad, Slco1a4, Tmem9b, Klrg1, Fgd5, Kiz, Cyp27a1, Vill, Dazap1, Ace2,
Serpind1, Nr2f2, Zfp738, Tmem200b, Macrod2, Hba-a2, Fam221a, Thap7, Tubb4a, Nup98, Trdmt1, Slc26a6, Prob1, Lasp1, Fam107b, Ap3d1, Fbxo25, Flrt2, Arhgef10l, Rln1, Pkd1, Or10a4, Nup42, Nipal3, Itgb4,
Fmo3, Pcna, Kdm5a, Zbtb14, Ing4, Itga7, Tbc1d2b, Hpcal1, Sigirr, Or51f1d, Ubxn10, Ghrl, Sun1, Wdr43, Alox12, Papln, Acsm5, Tspan4, Nphp4, Or5p80, Trp73, Unc5c, Wscd1, Erc1, Npr2,
Btbd3, Nxph1, Alg1, Rtbdn, Zfp457, Tmprss15, Notch1, Wdr35, Tas2r109, Ephx3, Or51v14, Adi1, Hrh1, Kdm4c, Clip2, Sdha, Nt5dc2, Cyp2r1, Dnajc16, Wnt4, Hdac9, Itih3, Zfp953, Gli1, Tex56,
Pitpna, Wnt5b, Art5, Galnt15, Btbd10, Mink1, Sod3, Pyroxd2, Pear1, Ptpn18, Nucb2, Ifne, Tas2r115, Rbak, Plekhg5, Cfd, Gpr108, Mical2, Trim16, Abhd3, Cep76, Or10g3, Ptprs, Ehd2, Alx4,
Prdm6, Nsfl1c, Prn, Arhgef25, Smarca2, C1qtnf7, D8Ertd738e, Insr, Mppe1, Slc6a20a, Prap1, Eef1e1, Tubgcp5, Tekt3, Cyp4a30b, Gzmb, Il5ra, Atp2a3, Itpr1, Ttll7, Drp2, Csk, Rnf182, Nop14, Riok1,
Ajuba, Fign, Prx, Sorbs3, Piga, Tspan14, Dnmt1, Pigq, Tgif1, Usp47, Efhd2, Plcb4, Spag6l, Defb15, Cdyl, Rcc2, Prnd, Nthl1, Fbxl16, Pspc1, Rtl5, Deaf1, Nav2, BC034090, Hcn3,
Abr, Thrb, Myo1d, Mill2, Dennd5a, Rras, Tekt1, Kcnip4, Ogg1, Eci2, Or51v8, Klf6, Fcho1, Wwp2, Or51m1, Arhgap21, Art1, Fam98c, Ap1s2, Lpin3, Serpinb6e, Prnp, Tas2r103, Nr2c2, Cdh7,
Tas2r116, Tas2r140, Tango2, Dhrs3, Sh2d4a, Sh3yl1, Myo15a, Defb34, Erbb2, Cracr2b, Gpcpd1, Epn2, Stk35, Ndrg2, Igfbp6, Decr2, Lypla2, Tnfrsf1a, Serpinb6c, Sycp2l, Cyp4a31, Pdcd1lg2, Eif4g3, Gdf15, Bclaf3,
Tnfrsf25, Hba-a1, Mpdz, Swap70, Fdft1, Focad, Eps8, Sdcbp2, Dhrs7c, Rgs3, Ankrd28, Rad51ap2, Map7d2, Plgrkt, Sec23b, Apoo, Mtus1, Defb22, Ralgapa2, Gas7, Lipi, Zmym2, Or52l1, Sorbs1, Tas2r136,
Sox12, Nkd1, Fzd2, Adap1, Gnal, Fam50b, Rarres2, Gdf7, Ppef1, Adgra3, Plcl2, Trio, Tmco4, Or11g1, Clstn1, Rasgrp2, Cln3, Lamb2, Rpgrip1, Nfix, Nrl, Wdr90, Ebf1, Ttc39b, Eci3,
Acsm2, Tnfsf14, Tnp2, B4galnt1, Junb, Abhd4, Prkar1b, Inf2, Marveld1, Serpinb6a, Foxc2, Tnnt3, Svip, Or4q3, Comp, Ubr4, Cacnb2, Sox5, Dgkb, Il33, Cacna1c, Mprip, Rps6ka3, Kcnk12, Gprasp3,
Atad3a, Lsm4, Serpinb6b, Slc6a20b, Abcc9, Ercc4, Trim34b, Shroom1, Hbb-y, Gna12, Cyp4a32, Asgr1, Lingo1, Ninj2, Cyp4a10, Cpne9, Fkbp8, Or10g3b, Frmpd4, Fbxl18, Ovol2, Rergl, Adh1, C1ql1, Ica1,
Sgcg, Miip, Tmem240, Cdh18, E2f6, Mast3, Rps6, Ccdc102a, Trim65, Mgp, Spsb3, Bnc2, F13a1, B4galnt3, Tas2r113, Napb, Tfap4, Trib3, Pycard, Arhgap6, Sipa1, Fam131c, Wdr37, Mid1, Zfx,
Cmtm5, Plxnd1, Mc2r, Cpne2, Tas2r120, Zfp595, Net1, Eif2ak1, Carhsp1, Slco1a1, Nr1h3, Mical1, Rnf212b, Tbx2, Laptm4a, Tbx18, Slc67a1, Epb41l3, Iffo1, Ppfibp2, Zdhhc13, Bmp5, Lpcat4, Tas2r125, Hsh2d,
Glp2r, Aldh3a1, Kcnq1, Abat, Dnah5, Ndn, Dlgap1, Spata6l, Gas2, Dbndd2, Vps35l, L3mbtl4, Cmklr1, Poln, Gpc3, Brd4, Grik3, Trpd52l3, Klf1, Cage1, Trib2, Lrrc47, Rin2, Gas2l3, Tnk1,
Stam, Sec61a2, Smg1, Tnrc6a, Slc47a1, Or52i2, Ctdsp1, Dnah2, Prl, Ybx3, Igsf6, Tbc1d14, Cyp4f18, Specc1, Zswim4, Abo, Cltrn, Psd3, Gzmc, Phka2, Nxph3, Tnrc18, Arl8b, Or51f1, Uhrf2,
Ptgdr, Crb3, Sorbs2, Sh3kbp1

Transcription factor: Foxd2 (forkhead box D2)
